# Scavenger Receptors in Platelet Activation

Organism: Homo sapiens
Source: Enrichr library Elsevier Pathway Collection
Set type: genes taking part in a curated pathway
Resource: http://www.transgene.ru/disease-pathways/

Genes (23):
- LAT (linker for activation of T cells)
- LYN (LYN proto-oncogene, Src family tyrosine kinase)
- ROCK1 (Rho associated coiled-coil containing protein kinase 1)
- MAP3K1 (mitogen-activated protein kinase kinase kinase 1)
- FYN (FYN proto-oncogene, Src family tyrosine kinase)
- ITPR1 (inositol 1,4,5-trisphosphate receptor type 1)
- GP1BA (glycoprotein Ib platelet subunit alpha)
- YES1 (YES proto-oncogene 1, Src family tyrosine kinase)
- MAP2K4 (mitogen-activated protein kinase kinase 4)
- CD9 (CD9 molecule)
- PRKCA (protein kinase C alpha)
- GP1BB (glycoprotein Ib platelet subunit beta)
- MATK (megakaryocyte-associated tyrosine kinase)
- PLCG2 (phospholipase C gamma 2)
- SYK (spleen associated tyrosine kinase)
- MAP2K6 (mitogen-activated protein kinase kinase 6)
- CD36 (CD36 molecule (CD36 blood group))
- MAPK14 (mitogen-activated protein kinase 14)
- LCP2 (lymphocyte cytosolic protein 2)
- SCARB1 (scavenger receptor class B member 1)
- RHOA (ras homolog family member A)
- VAV1 (vav guanine nucleotide exchange factor 1)
- MAPK8 (mitogen-activated protein kinase 8)
